Organism: Homo sapiens
Source: miEAA, NPInter precursor

microRNAs (3):
- hsa-mir-210
- hsa-mir-107
- hsa-mir-196a-2

microRNA set: LINC00294
